GO Biological Process Annotations 2023
Organism: Homo sapiens
Source: Harmonizome
curated annotations of genes with biological processes

nickel cation transport: SLC41A2
  The directed movement of nickel (Ni) cations into, out of or within a cell, or between cells, by means of some agent such as a transporter or pore. (Gene Ontology, GO_0015675)
negative regulation of response to food: CARTPT, LEP, NENF, PPARA, SPX
  Any process that stops, prevents, or reduces the frequency, rate or extent of a response to a food stimulus. (Gene Ontology, GO_0032096)
negative regulation of plasma cell differentiation: CR1
nuclear polyadenylation-dependent snoRNA catabolic process: EXOSC10, ZCCHC7
renal capsule specification: FOXD1
  The regionalization process in which the identity of the renal capsule is specified. Identity is considered to be the aggregate of characteristics by which a structure is recognized. (Gene Ontology, GO_0072130)
protein K69-linked ufmylation: DDRGK1, UBA5, UFC1, UFL1, UFM1
neurofibrillary tangle assembly: MAPT
regulation of neutrophil apoptotic process: ANXA1, HCAR2, PIK3CB, PIK3CD
  Any process that modulates the frequency, rate, or extent of neutrophil apoptotic process. (Gene Ontology, GO_0033029)
dextrin catabolic process: MGAM
cardiac muscle tissue regeneration: ERBB4, GATA4, RUNX1
  The regrowth of cardiac muscle tissue to repair injured or damaged muscle fibers in the postnatal stage. (Gene Ontology, GO_0061026)
guanine salvage: HPRT1, PRTFDC1
  Any process that generates guanine, 2-amino-6-hydroxypurine, from derivatives of it without de novo synthesis. (Gene Ontology, GO_0006178)
peptidyl-glutamate ADP-deribosylation: MACROD1, MACROD2, OARD1
quinolinate metabolic process: HAAO, KYNU, QPRT
  The chemical reactions and pathways involving quinolinate, the anion of quinolinic acid, also known as 2,3-pyridinedicarboxylic acid. (Gene Ontology, GO_0046874)
positive regulation of 1-phosphatidylinositol-3-kinase activity: AGAP2
regulation of renal sodium excretion: AGT, AGTR1, CORIN, NPPB, NPR1, SPX
  Any process that modulates the amount of sodium excreted in urine over a unit of time. (Gene Ontology, GO_0035813)
pyramidal neuron development: ATP7A, CCL14, FGFR2, PLXNA3, ZMIZ1
  The progression of a pyramidal neuron from its initial formation to its mature state. (Gene Ontology, GO_0021860)
negative regulation of behavior: INS, UCN
  Any process that stops, prevents, or reduces the frequency, rate or extent of behavior, the internally coordinated responses (actions or inactions) of whole living organisms (individuals or groups) to internal or external stimuli. (Gene Ontology, GO_0048521)
dGDP biosynthetic process: GUK1
  The chemical reactions and pathways resulting in the formation of dGDP, deoxyguanosine diphosphate, (2'-deoxyguanosine 5'-diphosphate). (Gene Ontology, GO_0006185)
regulation of cellular glucuronidation: PRKCE
  Any process that modulates the frequency, rate or extent of cellular glucuronidation. (Gene Ontology, GO_2001029)
saturated monocarboxylic acid metabolic process: ACOT4
  The chemical reactions and pathways involving saturated monocarboxylic acids, any organic acid containing one carboxyl (COOH) group or anion (COO-) and fully saturated C-C bonds. (Gene Ontology, GO_0032788)
receptor localization to non-motile cilium: ARL13A, ARL13B, BBIP1
  A process in which a receptor is transported to, or maintained in, a location within a nonmotile primary cilium. (Gene Ontology, GO_0097500)
negative regulation of adiponectin secretion: IL1B, RAB11FIP1, RAB11FIP3, RAB11FIP5
  Any process that stops, prevents, or reduces the frequency, rate or extent of the regulated release of adiponectin from a cell. (Gene Ontology, GO_0070164)
geranyl diphosphate metabolic process: PLPP6
  The chemical reactions and pathways involving geranyl diphosphate, the universal precursor of the monoterpenes. (Gene Ontology, GO_0033383)
positive regulation of acetylcholine secretion, neurotransmission: SLC18A3
  Any process that activates or increases the frequency, rate or extent of the regulated release of acetylcholine. (Gene Ontology, GO_0014057)
anterior neural tube closure: FOLR1
mesangial cell differentiation: OXSR1
  The process in which relatively unspecialized cells acquire specialized structural and/or functional features that characterize the mesangial cells of the kidney as it progresses from its formation to the mature state. (Gene Ontology, GO_0072007)
purine ribonucleoside diphosphate biosynthetic process: AK5
  The chemical reactions and pathways resulting in the formation of purine ribonucleoside diphosphate, a compound consisting of a purine base linked to a ribose sugar esterified with diphosphate on the sugar. (Gene Ontology, GO_0009180)
immature B cell differentiation: FNIP1, IRF2BP2, KIT, LRRC8A, SYVN1
  The process in which a precursor cell type acquires the specialized features of an immature B cell. (Gene Ontology, GO_0002327)
peptidyl-aspartic acid hydroxylation: ASPH
  The hydroxylation of peptidyl-aspartic acid to form peptidyl-hydroxyaspartic acid. (Gene Ontology, GO_0042264)
negative regulation of intestinal absorption: HAMP
